Gene list: PMC4521181-oncsis201520x8.pdf-15-ARNT ARNT
Species: Homo sapiens
Database: Enrichr library Rummagene transcription factors
Study: PMC4521181
Set type: gene sets mined from supplementary tables of open-access papers
Resource: https://rummagene.com/

Genes (69):
- ADGRB1 (adhesion G protein-coupled receptor B1)
- ARID4B (AT-rich interaction domain 4B)
- ASPA (aspartoacylase)
- ASPRV1 (aspartic peptidase retroviral like 1)
- ATAD5 (ATPase family AAA domain containing 5)
- BMP6 (bone morphogenetic protein 6)
- BRSK1 (BR serine/threonine kinase 1)
- CABP7 (calcium binding protein 7)
- CAMK1G (calcium/calmodulin dependent protein kinase IG)
- CAMTA2 (calmodulin binding transcription activator 2)
- CDK12 (cyclin dependent kinase 12)
- COL1A2 (collagen type I alpha 2 chain)
- CREBZF (CREB/ATF bZIP transcription factor)
- CSTPP1 (centriolar satellite-associated tubulin polyglutamylase complex regulator 1)
- DGKD (diacylglycerol kinase delta)
- DYRK1A (dual specificity tyrosine phosphorylation regulated kinase 1A)
- EMILIN2 (elastin microfibril interfacer 2)
- FAM149A (family with sequence similarity 149 member A)
- FOXK2 (forkhead box K2)
- FRY (FRY microtubule binding protein)
- FUS (FUS DNA/RNA binding protein)
- GANAB (glucosidase II alpha subunit)
- GLRA2 (glycine receptor alpha 2)
- GNB4 (G protein subunit beta 4)
- GPS1 (G protein pathway suppressor 1)
- HBS1L (HBS1 like translational GTPase)
- HDGFL2 (HDGF like 2)
- HOXB6 (homeobox B6)
- HSPA5 (heat shock protein family A (Hsp70) member 5)
- IRX3 (iroquois homeobox 3)
- ITGAV (integrin subunit alpha V)
- KCTD3 (potassium channel tetramerization domain containing 3)
- KIF26B (kinesin family member 26B)
- KIFAP3 (kinesin associated protein 3)
- LIN9 (lin-9 DREAM MuvB core complex component)
- LOXL2 (lysyl oxidase like 2)
- MXD1 (MAX dimerization protein 1)
- NBEAL1 (neurobeachin like 1)
- NCOR1 (nuclear receptor corepressor 1)
- NOG (noggin)
- POFUT4 (protein O-fucosyltransferase 4)
- PRICKLE1 (prickle planar cell polarity protein 1)
- PRM2 (protamine 2)
- PTGFRN (prostaglandin F2 receptor inhibitor)
- PTHLH (parathyroid hormone like hormone)
- PTPN23 (protein tyrosine phosphatase non-receptor type 23)
- QRICH1 (glutamine rich 1)
- R3HCC1L (R3H domain and coiled-coil containing 1 like)
- RBM42 (RNA binding motif protein 42)
- RPL32 (ribosomal protein L32)
- RPS4X (ribosomal protein S4 X-linked)
- SEMA4G (semaphorin 4G)
- SERPINH1 (serpin family H member 1)
- SNRNP70 (small nuclear ribonucleoprotein U1 subunit 70)
- SRCIN1 (SRC kinase signaling inhibitor 1)
- SRSF3 (serine and arginine rich splicing factor 3)
- TAS2R13 (taste 2 receptor member 13)
- TFAM (transcription factor A, mitochondrial)
- TLE1 (TLE family member 1, transcriptional corepressor)
- TM4SF20 (transmembrane 4 L six family member 20)
- TMPRSS3 (transmembrane serine protease 3)
- TMTC1 (transmembrane O-mannosyltransferase targeting cadherins 1)
- TNRC6B (trinucleotide repeat containing adaptor 6B)
- UBAP2L (ubiquitin associated protein 2 like)
- VTI1A (vesicle transport through interaction with t-SNAREs 1A)
- YAP1 (Yes1 associated transcriptional regulator)
- YES1 (YES proto-oncogene 1, Src family tyrosine kinase)
- ZNF207 (zinc finger protein 207)
- ZNF445 (zinc finger protein 445)
